PMC11647701-JHA2-5-1243-s008.xlsx-RUNX1-Gene_Name_RUNX1
Homo sapiens, Harmonizome dataset Rummagene Transcription Factor Associations 2026

Study: PMC11647701
Set type: transcription factor
Association: gene-transcription factor associations from automated text-mining of biomedical literature
Measurement: association by text-mining

Genes (270):
ABHD17B, ABO, ACP3, ADCY3, AIFM3, AP5B1, APOBR, APOC2, APOL3, APP, AQP3, ARTN, ASRGL1, BAALC, BEND5, BRI3BP, C1orf162, C1orf21, C3AR1, C3orf80, CALCOCO2, CCR1, CD109, CD14, CD1D,
CD200, CD276, CD300E, CD34, CD36, CD63, CD74, CD96, CDA, CDCA7, CDYL2, CEP68, CKAP4, CLC, CLEC7A, CLIP4, CLU, COA3, COL23A1, CPNE3, CPNE7, CPVL, CRIM1, CSF2RB, CST3,
CSTA, CTSG, CTSL, CTSZ, CX3CR1, CYBB, DEFB1, DMXL2, DOCK1, DOCK6, DOK2, DPPA4, DSC2, ECHDC3, EGFL7, ENO2, ERG, ETS1, ETV5, F2R, F2RL1, FAAH, FAM171B, FBP1, FCER1A,
FCER1G, FCN1, FGD4, FGFBP2, FGL2, FGR, FNBP1L, FOXO1, FOXO3, FRRS1, G0S2, GASK1B, GBP4, GGT5, GIPC3, GNA12, GOLM1, GPR183, GRIK5, H1-0, H1-3, H2BC9, H4C6, HAL, HBD,
HBEGF, HCAR2, HCAR3, HK3, HLA-DOA, HNMT, HSD17B4, HTR1F, ICOSLG, IFI30, IGFBP2, IGLL1, IL12RB2, IL1RN, IRX5, ITGA9, JUP, KCNK17, KLF7, KMT2A, L3MBTL4, LAX1, LGALS12, LGALS3, LILRA1,
LIN7A, LMO2, LPAR6, LRCH1, LRG1, LSP1, LTBP1, LTBP3, LTC4S, LYZ, M6PR, MACROH2A2, MAFB, MAML2, MAN1A1, MAP3K14, MARCHF3, MCEMP1, MCTP2, ME3, MEFV, MFSD2A, MLLT3, MMP28, MN1,
MNDA, MS4A3, MSRB1, MTURN, NCOA7, NDN, NHSL2, NIPAL2, NPR3, NRG4, NUAK2, OBSCN, OCEL1, OPTN, P2RY2, PALM2AKAP2, PAM, PARP12, PCMT1, PDE4B, PDGFC, PEAK1, PELI2, PGAM1, PHLDA1,
PLAUR, PLBD1, PLCG1, PPP1R16B, PPP1R27, PPP3CC, PRICKLE1, PRKCH, PRKD3, PROM1, PTAFR, PTPRJ, PTX3, RAB38, RBM38, RBPMS, RETN, RFX8, RGS18, RHOU, RIMKLB, RNASE2, RNASE3, RUNX3, S100A12,
S100A8, S100A9, S100B, SCML2, SDK2, SEC24D, SERPINA1, SERPINB10, SERPINB2, SERPINB6, SERPINB9, SIGLEC10, SIGLEC12, SIRPA, SIRPB1, SIRPB2, SLC11A1, SLC37A1, SLC37A3, SLC39A11, SLC44A2, SNRPN, SNURF, SOCS2, SORBS3,
SORL1, SPARC, SRGN, STAB1, STAC3, STARD9, STMN3, STRBP, TAB2, TCF7L2, TCP11L2, TFPI, TGFBRAP1, THBD, THBS1, TIMP1, TLE1, TMEM140, TMEM150B, TMEM263, TMEM268, TMIGD2, TMT1B, TNF, TNFSF12-TNFSF13,
TOX, TRAF5, TREM1, TRMT6, TSC22D1, TSPAN7, TST, TTC28, TXNIP, UBASH3B, UQCR10, VAV3, VCAN, WIPI1, XPA, YBX3, ZBTB8A, ZC3H12C, ZNF385A, ZNF641
